# ETS1 (ETS proto-oncogene 1, transcription factor) (part 3 of 8)

Organism: Homo sapiens
Source: UniBind robust binding sites
Method: ChIP-seq peaks with a well-placed motif match, within 1000 bases of a transcription start site; from most of the collection's experiments

Genes with a site, most supported first, continued:
FDX1, ZPR1, HMBS, TLCD5, TBCEL, JHY, AC004803.1, ERC1, FBXL14, TNFRSF1A, LRRC23, ENSG00000111671, RPL13P5, PEX5, AC018653.1, ZCRB1, ASB8, NCKAP5L, BCDIN3D-AS1, LARP4, TAMALIN, PRR13, ENSG00000257379, OR10AE3P, CD63-AS1,
RPL41, TIMELESS, GIHCG, USP15, MIR6125, GNS, CPSF6, AC020656.2, POC1B-GALNT4, LINC02404, BTG1, ENSG00000245904, RN7SKP11, UTP20, NUP37, PARPBP, C12orf75, AC078929.1, CRY1, ABTB3, ENSG00000257221, SVOP, ENSG00000279630, ENSG00000286220, ENSG00000290863,
OAS3, RFC5, WSB2, COX6A1, ENSG00000111780, ORAI1, CLIP1, ENSG00000280138, KMT5A, RILPL2, CRYL1, PHF11, DHRS12, ENSG00000231856, ATP7B, ALG11, THSD1, BORA, MZT1, KLF12, ENSG00000289878, DNAJC3, DNAJC3-DT, UGGT2, RAP2A,
TMTC4, ENSG00000289594, SUPT16H, LOC107984643, ENSG00000259132, AJUBA, ENSG00000258457, PCK2, CHMP4A, ENSG00000254692, LTB4R, HECTD1, SRP54, ENSG00000258704, LRR1, VCPKMT, RTRAF, PSMC6, PSMA3, PCNX4, PCNX4-DT, DHRS7, PRKCH, HIF1A, ENSG00000258777,
SIPA1L1, PSEN1, ACOT4, ENSG00000288797, ACOT6, MIDEAS, NEK9, AL049780.2, IRF2BPL, AC007686.3, FOXN3, ENSG00000275198, LYSET, MOAP1, ENSG00000259066, ENSG00000258404, NIPA1, AVEN, GOLGA8B, DPH6, DPH6-DT, CCDC32, INO80, TP53BP1, SERINC4,
HYPK, WDR76, ATOSA, ENSG00000287500, RNU6-1, CSK, MIR4513, PPCDC, AC105020.6, IREB2, ENSG00000259642, NMB, MAN2A2, FAM234A, METTL26, ZNF598, RNPS1, ENSG00000260778, CCNF, ZNF205, CORO7-PAM16, CORO7, CARHSP1, CARHSP1-DT, ZC3H7A,
ITPRIPL2, ENSG00000261427, LDAF1, DNAH3, ABCA15P, ENSG00000283421, CLN3, AC009133.4, DCTPP1, ZNF689, ENSG00000289491, ZNF629, ORAI3, ENSG00000261487, FUS, KRABD5, SHCBP1, N4BP1, ENSG00000289119, TRADD, ENSG00000289991, AC009127.1, ENSG00000166848, ZDHHC7, GSE1,
CYBA, AC135782.3, DRC4, GEMIN4, DBIL5P, YWHAE, MYO1C, MIR22HG, SMG6, NLRP1, MED31, C17orf100, RNASEK-C17orf49, PLSCR3, ENSG00000288748, ENSG00000288929, ENSG00000289984, PEMT, AC020558.1, GID4, ATPAF2, FLII, SUPT6H, SDF2, NEK8,
TRAF4, AC010761.2, RNF135, AC138207.4, MIR4733HG, MIR4733, ENSG00000277511, AATF, SYNRG, AC243585.2, PSMB3, RPL19, MIEN1, PSMD3, RARA, LOC105371773, SMARCE1, AC073508.3, COASY, GPATCH8, TBKBP1, PCTP, MAP3K3, GNA13, ABCA5,
SLC25A19, ACOX1, TEN1, TEN1-CDK3, FAAP100, RAC3, GAPLINC, WDR7, TSHZ1, TXNL4A, REXO1, KHSRP, OLFM2, RAVER1, AC114271.1, PDE4A, KRI1, DNM2, MIR638, LDLR, SWSAP1, AC024575.1, ELOF1, ZNF44, YJU2B,
F2RL3, LSM4, ZNF506, ENSG00000267581, ZNF431, ZNF708, ZNF254, AC092279.1, C19orf12, ENSG00000289030, ENSG00000280194, ZNF790-AS1, ZNF585B, ENSG00000288919, FBL, SERTAD1, AC010271.2, EGLN2, TGFB1, ZNF225-AS1, ZNF225, ZNF233, ENSG00000267188, ZNF229, SLC1A5,
ZC3H4, KPTN, ENSG00000268061, SELENOW, NUCB1-AS1, MIR150, AP2A1, ZNF836, ENSG00000267827, AC010320.1, ZNF808, ZNF320, LENG1, MBOAT7, TSEN34, ZFP28, ZFP28-DT, ZNF587, E2F6, LAPTM4A, ENSG00000223734, RAB10, AGBL5, MPV17, DHX57,
MORN2, SLC8A1, ENSG00000288992, PSME4, VRK2, AC068193.1, PELI1, SERTAD2, SLC1A4, PNO1, DNAAF10, PPP3R1-AS1, ARHGAP25, TIA1, DUSP11, MOGS, AC005041.5, HK2, KDM3A, TMEM87B, AC093675.1, MGAT5, SPOPL, ENSG00000228043, ACVR2A,
GALNT3, SSB, LINC01116, LINC01117, ENSG00000237298, UBE2E3, ENSG00000236153, TFPI, ANKAR, ANKRD44, ALS2, NOP58, RPE, LANCL1, CUL3, GPR35, HDLBP, SEPTIN2, SDCBP2-AS1, ANKEF1, SLX4IP, AL158042.1, MCTS2, RNA5SP481, MAPRE1,
MMP24OS, ENSG00000230155, AL109614.1, LINC01260, PABPC1L, ZMYND8, VAPB, ATP5F1E, ENSG00000289837, LSM14B, ENSG00000289236, LINC00659, SAMSN1, NRIP1, BTG3, ENSG00000232118, GART, SON, ENSG00000159216, CBR1, ENSG00000289001, ENSG00000255568, LCA5L, SH3BGR, UBE2G2,
ENSG00000236519, ADA2, LINC00528, TANGO2, PES1, LIMK2, PATZ1, RAC2, PICK1, CYB5R3, EFCAB6, EFCAB6-DT, LOC730668, MIR3667HG, DENND6B, NCAPH2, LMF2, RABL2B, RPL23AP82, AC026202.3, CPNE9, STT3B, ENSG00000288926, OSBPL10, ZNF860,
CMTM6, PDCD6IP, PDCD6IP-DT, GOLGA4-AS1, ACAA1, EIF1B, ENTPD3-AS1, HHATL, ZNF35, LIMD1, LZTFL1, AC099782.2, TREX1, RNF123, RASSF1, ENSG00000235058, NEK4, SELENOK, ENSG00000289063, PTPRG, ENSG00000163602, ZBTB11, ZBTB11-AS1, PLCXD2, GTPBP8,
AC074044.1, RMP64, NEPRO-AS1, LRRC58, BTNL12P, HSPBAP1, DNAJC13, RARRES1, LOC100287290, IQCJ-SCHIP1, GOLIM4, EIF4G1, MAP3K13, RFC4, LINC02026, ENSG00000233058, DYNLT2B, TM4SF19-AS1, ENSG00000272741, AC128709.1, FYTTD1, LRCH3, DRC9, PCGF3, UVSSA,
TACC3, TMEM129, RGS12, ANAPC4, TBC1D19, RELL1, UGDH, UGDH-AS1, AC104066.4, ENSG00000272969, RUFY3, NAAA, CNOT6L, BMP2K, BMP2K-DT, ANTXR2, PRDM8, LIN54, COPS4, FAM13A, METTL14, EXOSC9, USP38, USP38-DT, DCLK2,
LRBA, TMEM131L, CTSO, GALNT7-DT, CFAP97, TRIO, AMACR, ENSG00000289791, FBXO4, ANXA2R-AS1, PELO-AS1, MOCS2, MOCS2-DT, PDE4D-AS1, SLC30A5, BTF3, ENSG00000272525, HOMER1, MTX3, MSH3, DHFR, AC123595.1, AC123595.2, RHOBTB3, ENSG00000288766,
LINC02863, GDF9, UQCRQ, VDAC1, AC008608.2, SPATA24, ENSG00000288892, ARHGAP26, SH3TC2, MIR584, SH3TC2-DT, SLC36A1, MRPL22, HMMR, RAB24, PRELID1, DBN1, HNRNPH1, TMEM14C, JARID2-AS1, DTNBP1, MBOAT1, ENSG00000227803, ENSG00000288851, GMNN,
H4C4, ZNF184, AL021918.5, RPP21, MRPS18B, PPP1R10, PPP1R18, FLOT1, ENSG00000272273, ABHD16A, ATF6B, CUTA, ZBTB9, ENSG00000274259, MAPK14, RNF8, BTBD9, TRERF1, EFHC1, GSTA4, RN7SK, SH3BGRL2, PGM3, RWDD2A, CEP162,
SYNCRIP, MICAL1, CDK19, HEY2, TRMT11, LOC124900217, HIVEP2, ENSG00000229017, ADGB, SASH1, ZC3H12D, PLEKHG1, DYNLT1, WTAP, AGPAT4, GET4, AC006483.2, AIMP2, PMS2, COXFA4, AC007029.1, AHR, LOC101927609, ENSG00000283321, SNX10,
ZNF680, ZNF138, POM121, ENSG00000225969, ENSG00000289059, VPS50, ARPC1B, COPS6, TSC22D4, MOSPD3, SAMTOR, LSM8, SND1, ENSG00000240790, AKR1B1, ZC3HAV1, TRBV27, LOC728743, GIMAP8, TMUB1, SMARCD3, NCAPG2, ZNF596, ENSG00000223508, AC004908.2,
FAM66B, NEIL2, DLC1, TUSC3, FHIP2B, TNFRSF10B-AS1, TNFRSF10C, PLPP5, HGSNAT, LYPLA1, NSMAF, STAU2, CFAP418, PTDSS1, NIPAL2, COX6C, AC105328.1, EIF3E, UTP23, TBC1D31, FAM91A1, PHF20L1, DENND3, AK3, KDM4C,
ZDHHC21, SNAPC3, DENND4C, TUSC1, SMU1, UBE2R2, NUDT2, KIF24, CCDC107, RMRP, GBA2, RGP1, AL133410.2, AL512604.3, EBLN3P, PTAR1, ABHD17B, C9orf85, QNG1, PTPDC1, STX17, ENSG00000255145, EPB41L4B, ENSG00000225513, RGS3,
ENSG00000227482, TMEM268, MAPKAP1, SET, NTMT1, ENSG00000224988, GTF3C5, LOC105376306, SSNA1, ANAPC2, ARSD, RPGR, KDM6A, SYN1, ZNF182, SPACA5, APEX2, VCF2, YIPF6, ENSG00000289038, LOC105373244, FOXO4, TAF1, ENSG00000288597, TMSB15B,
ENSG00000231728, ENSG00000101883, NKAPP1, ZNF449, ZNF75D, RPL10, AC245140.2, TMSB4Y, ENSG00000290853, PLEKHN1, C1orf159, ATAD3A, AL590822.1, PEX10, KCNAB2, PLEKHG5, PGD, KIAA2013, AC254633.1, AGMAT, CROCCP2, AL031005.2, MDS2, ENSG00000259984, GMEB1,
LAPTM5, TMEM39B, AL445248.1, KPNA6, EIF3I, TMEM234, AC114489.1, AK2, SFPQ, GNL2, AL513220.1, MANEAL, MACF1, SLFNL1-AS1, SCMH1, AC093151.8, ZNF691, ZNF691-DT, EPS15, LRP8, TCEANC2, TMEM59, MIR4781, ENSG00000290013, HSD52,
FGGY, GADD45A, FUBP1, ADGRL4, LRRC8C, LRRC8C-DT, ENSG00000271949, PTBP2, AC104506.1, S1PR1, HENMT1, AL160171.1, AL450468.2, RBM15, RBM15-AS1, LOC101928718, DDX20, TRIM33, VANGL1, PTGFRN, MIR942, LOC124904613, CHD1L, BOLA1, AL450992.1,
ENSG00000289935, UBE2Q1, KCNN3, PYGO2, ENSG00000271380, CKS1B, FLAD1, SLC50A1, RUSC1, SEMA4A, SH2D2A, DCAF8, DCAF8-DT, PEX19, TOMM40L, ENSG00000289141, DCAF6, SELL, Z97198.1, TNFSF4, RC3H1, RC3H1-DT, RABGAP1L-DT, LAMC1, RNPEP,
PTPN7, KLHL12, ATP2B4, ZC3H11A, ZBED6, RAB29, AC119673.1, ENSG00000203706, LINC02608, PACC1, PTPN14, SRP9, H3-3A, ITPKB, ARF1, IBA57-DT, ENSG00000289057, LINC02961, NID1, LARP4B, ENSG00000289994, TASOR2, AL158211.3, ABI1, MKX,
ENSG00000237797, ARHGAP12, REEP3, FAM241B, AIFM2, PALD1, P4HA1, DNAJC9, DNAJC9-AS1, ANXA7, PLAU, PPIF, BMPR1A, AC067750.1, PCGF5, HECTD2, NT5C2, SEC23IP, DOCK1, PTPRE, IFITM3, PGAP2, RHOG, MIR4687, RRM1,
ENSG00000291143, ZNF215, AC087280.2, AMPD3, PARVA, LINC02683, OR9Q1, VWCE, SYT7, ENSG00000289562, HNRNPUL2, HNRNPUL2-BSCL2, PPP1R14B, PPP1R14B-AS1, ESRRA, BATF2, PTPRCAP, GSTP1, TPCN2, NADSYN1, P2RY6, RELT, FAM168A, RAB6A, AP002770.1,
UCP2, AP003717.4, AP001085.1, MIR548AL, NEU3, CREBZF, TMEM135, CUL5, AP003307.1, ZC3H12C, ENSG00000289553, VWA5A, TMEM218, ENSG00000289631, CHEK1, ENSG00000288907, ENSG00000289936, NTM, AP000911.1, NCAPD3, VPS26B, LTBR, LPAR5, GDF3, MAGOHB,
ATF7IP, ENSG00000244573, ENSG00000290040, LDHB, ENSG00000285854, ENSG00000290042, CCDC91, AC022364.1, FAR2, ETFBKMT, AC090630.1, KANSL2, IGFBP6, ATF7, ATF7-NPFF, DDIT3, ENSG00000257953, SAXO6, YEATS4, BEST3, SYT1, AC010201.1, LINC01619, SNRPF, SNRPF-DT,
AMDHD1, CCDC38, LINC02453, PRDM4, SELPLG, UNG, FAM222A, GCN1, ENSG00000279001, P2RX4, LINC02985, UBC, MIR5188, EP400P1, ANKLE2, N4BP2L1, RCBTB2, AL157813.1, ENSG00000289900, WDFY2, TDRD3, UCHL3, ENSG00000261553, PCCA, ENSG00000274605,
ANKRD10, TFDP1, NDRG2, PRMT5, PRMT5-DT, BCL2L2, KHNYN, CBLN3, DTD2, ENSG00000203546, SNX6, DDHD1, DDHD1-DT, CDKN3, KTN1, KTN1-AS1, RHOJ, PLEKHG3, MAX, FUT8, ENSG00000276116, TMEM229B, DCAF4, MIDEAS-AS1, PTGR2,
ENSG00000258653, YLPM1, TTLL5, ERG28, ATG2B, GSKIP, CINP, TECPR2, TRMT61A, ENSG00000260285, LINC02280, PACS2, BRF1, UBE3A, FAN1, CDIN1, LOC105370792, TUBGCP4, ZSCAN29, MAP1A, AC051619.6, SHC4, EID1, DNAAF4, DNAAF4-CCPG1,
SLTM, AC007950.2, PLEKHO2, ENSG00000249240, SMAD3, FEM1B, ENSG00000260657, PML, COX5A, SNX33, ENSG00000290666, IDH3A, PSMA4, ADAMTS7, FAH, AP3B2, HAPLN3, KIF7, SEMA4B, RAB40C, WDR90, ENSG00000228201, UBE2I, AC120498.9, NUBP2,
SPSB3, E4F1, ECI1, PAM16, DNAJA3, ENSG00000241641, ENSG00000175604, PDXDC1, POLR3E, AC133552.5, KATNIP, GTF3C1, ENSG00000261832, SGF29, AC020765.2, ZNF768, ENSG00000278922, STX4, ZNF267, LOC105371240, MMP2, KATNB1, CKLF, CKLF-CMTM1, CARMIL2,
TERF2, DHODH, GLG1, GABARAPL2, KARS1, NUDT7, ENSG00000260498, ABR, HIC1, RAP1GAP2, EMC6, TAX1BP3, ATP2A3, ARRB2, MINK1, ENSG00000230201, ENSG00000279812, EIF5A, ZBTB4, ENSG00000181222, FXR2, ARHGAP44, ARHGAP44-AS1, ENSG00000274836, MAP2K3,
UNC119, AC024267.3, ABHD15, AC023389.1, BLMH, CRLF3, LIG3, RAD51D, LOC101929494, MIR4734, AC006449.6, KRT15, RAB5C, ENSG00000267261, STAT5B, STAT5A, NAGLU, ENSG00000266929, TUBG1, RETREG3, PTGES3L-AARSD1, RUNDC1, PTGES3L, ETV4, WHSC1L2P,
GRN, HOXB9, RSAD1, RAD51C, TEX14, IGBP1C, PRR11, SMARCD2, ERN1, ENSG00000289957, ARHGAP27P1-BPTFP1-KPNA2P3, MIR6080, LRRC37A3, AMZ2P1, NHERF1, ENSG00000266036, MIR3615, SLC16A5, AC087749.2, UNC13D, TMC8, CYTH1, SLC26A11, SGSH, QTGAL,
PPP4R1, MIB1, IMPACT, CDH2, B4GALT6, AC017100.1, RNF125, ENSG00000263917, ZNF396, ACAA2, SCARNA17, ENSG00000252139, ENSG00000267322, MEX3C, PHLPP1, ATP9B, ARHGAP45, CIRBP-AS1, FAM174C, DAZAP1, ZNF77, SEMA6B, SLC25A23, PNPLA6, CD320,
KANK3, RAB11B, MIR4999, RAB11B-AS1, TYK2, DDX39A, RASAL3, AC008764.7, FCHO1, PDE4C, PGPEP1, GMIP, ZNF101, ZNF253, ZNF85, ZNF493, ZNF91, UQCRFS1, UQCRFS1-DT, NUDT19, ENSG00000267475, ENSG00000277013, ENSG00000289539, NFKBID, LINC00665,
ZNF345, ENSG00000291239, DPF1, ENSG00000267375, HNRNPL, MIR4530, TIMM50, TMEM91, DMAC2, CEACAM21, POU2F2, ENSG00000254887, GSK3A, ENSG00000279539, MEGF8, LYPD5, AC006213.2, ENSG00000267191, ENSG00000267173, ZNF285, NKPD1, TRAPPC6A, BLOC1S3, CCDC61, BICRA,
AC010519.1, BICRA-AS2, DBP, SEC1P, IZUMO1, BAX, PPFIA3, C19orf73, ALDH16A1, FCGRT, IL4I1, C19orf48P, ENSG00000269403, ENSG00000269181, ZNF577, ZNF649-AS1, ZNF880, ZNF677, ZNF525, ENSG00000267265, ZNF543, ENSG00000268750, CENPO, PTRHD1, ADCY3,
AGBL5-AS1, LCLAT1, HEATR5B, GPATCH11, AC013480.1, CNRIP1, SPR, MOB1A, WDR54, ENSG00000159239, C2orf81, LINC03052, ENSG00000291126, ARID5A, ACTR1B, AC017002.6, PSD4, LIMS2, POLR2D, SMPD4BP, MZT2A, CCNT2, ENSG00000224043, BAZ2B, BAZ2B-AS1,
LY75, LY75-CD302, TTC21B, OLA1, GPR155, ENSG00000226853, PDE11A, NUP35, CALCRL, MFSD6, PGAP1, ENSG00000225979, ENSG00000227946, CREB1, CHPF, TMEM198, USP40, ILKAP, HDAC4, HDAC4-AS1, PPP1R7, PASK, LINC03100, ENSG00000291147, CDC25B,
LINC01730, PANK2, ENSG00000229539, AL133396.2, RALGAPA2, PYGB, NINL, LOC101929698, DLGAP4, PFDN4, PMEPA1, NKILA, ENSG00000273812, ENSG00000289634, PTK6, MIR1914, RGS19, OPRL1, MIR155HG, ADAMTS1, SOD1, ENSG00000234509, MIS18A, ENSG00000223799, IL10RB,
SETD4, ENSG00000236677, CLDN14-AS1, ENSG00000289221, HLCS, ABCG1, NDUFV3, PKNOX1, AP001046.1, LINC01679, ITGB2, ENSG00000288842, LOC101928796, ATP6V1E1, MIR648, MAPK1, ADORA2A, CCDC117, NIPSNAP1, SLC35E4, FBXO7, MIR658, TMA7B, ENSG00000261202, RBX1,
L3MBTL2, POLDIP3, Z93241.1, RNU12, ARFGAP3, PRR5, PPARA, CERK, ENSG00000226954, ZBED4, ALG12, CRELD2, PIM3, TRABD, SCO2, AC000050.1, ITPR1, LOC102723663, ANKRD28, RBMS3, DYNC1LI1, OXSR1, ENSG00000223797, AC099541.1, TRAK1,
C3orf86P, ZKSCAN7, ENSG00000230530, SACM1L, SETD2, ENSG00000227398, IP6K2, NDUFAF3, MIR191, MST1, DCAF1, RAD54L2, ENSG00000272762, ACTR8, DENND6A, DENND6A-DT, PDHB, EIF4E3, DCBLD2, AC091212.1, BBX, CIP2A, DZIP3, NECTIN3, ENSG00000242242,
PHLDB2, NAA50, ATP6V1A, AC108693.2, AC026341.1, GSK3B, PARP15, CHCHD6, ENSG00000288769, SEC61A1, ACAD9, ACAD9-DT, HMCES, AC137695.3, NUDT16L2P, NUDT16-DT, STAG1, STAG1-DT, PLOD2, TM4SF1, LINC00881, IFT80, SMC4, NMD3, AC069243.1,
LOC102724479, DVL3, VPS8, ATP13A3, XXYLT1, WDR1, ENSG00000289865, CPEB2, CPEB2-DT, CCDC149, UBE2K, PDS5A, RHOH, COMMD8, LOC107986277, POLR2B, CXCL8, HSD17B11, TIGD2, ADH5, LOC100507053, BANK1, SLC39A8, CCNA2, ENSG00000251526,
AC112236.2, MGST2, NOAZFP, SH3D19, TRIM2, FAM218A, GALNT7, SPATA4, ICE1-DT, MTMR12, OSMR, ENSG00000249740, OXCT1, ITGA2, ENSG00000250961, ENSG00000248884, CCNB1, AC010273.2, TNPO1, MEF2C, ARRDC3-AS1, MCTP1, GGCTP1, AC104123.1, PAM,
EFNA5, MAN2A1, MACROH2A1, AC026691.1, ENSG00000280987, SNHG4, ENSG00000241907, SYNPO, G3BP1, LOC100652758, CYFIP2, ENSG00000253653, RNF145, CCNG1, ENSG00000254186, DOCK2, KCNIP1, KCNIP1-AS1, FBXW11, ENSG00000288799, ENSG00000288737, CPLX2, KIAA1191, TSPAN17, PDLIM7,
MAML1, ENSG00000233937, AL357054.4, LINC01011, PSMG4, ECI2, ECI2-DT, AL136309.4, AL031123.5, EEF1E1, LOC105374910, ENSG00000265818, NEDD9, ENSG00000271888, H4C1, HFE, BTN3A2, BTN2A1, ZNF322, ENSG00000176933, ATAT1, HCG27, AL662844.4, NEU1, PBX2,
ENSG00000225914, ITPR3, HMGA1, ANKS1A, ZNF76, FANCE, ZFAND3, ZFAND3-DT, SAYSD1, TREML2, ABCC10, SLC35B2, PAQR8, TMEM14A, ELOVL5, LMBRD1, EEF1A1, TTK, TPBG, LYRM2, MMS22L, MIR2113HG, PRDM1, OSTM1, AFG1L,
NT5DC1, LOC124901385, DSE, CALHM6, MAN1A1, SMPDL3A, SLC18B1, MAP3K5, IFNGR1, AIG1, RAB32, AL445123.1, RAET1E, ENSG00000285991, SNX9, HNRNPA1P49, AL603783.1, LFNG, ZNF316, TOMM7, ENSG00000286703, FAM221A, AC006026.3, CREB5, CPVL,
CHN2, AC004593.2, ZNRF2, RP9, VOPP1, AC099681.2, ENSG00000225451, ZNF92, LINC00174, LINC03011, AC211433.2, MAGI2, CROT, TP53TG1, ENSG00000273623, ENSG00000276185, AC003991.1, CLDN12, ENSG00000273299, CYP51A1, CYP51A1-AS1, ARPC1A, ENSG00000284292, LOC105375421, ZSCAN21,
CASTOR3P, SLC12A9, SLC12A9-AS1, POLR2J3-UPK3BL2, POLR2J3, FAM3C, AASS, ENSG00000234418, IQUB, IMPDH1, CCDC136, TRIM24, PARP12, KDM7A, KDM7A-DT, ZNF746, NOS3, NUB1, ESYT2, AGPAT5, ENSG00000249898, LONRF1, ENSG00000271654, KCTD9, CDCA2,
DCTN6, DCTN6-DT, RBPMS, RBPMS-AS1, TTI2, SNORD13, ENSG00000289603, SPIDR, MCM4, PRKDC, UBE2V2, ENSG00000279881, RNU6ATAC32P, ARFGEF1, ARFGEF1-DT, CFAP418-AS1, PABPC1, KLF10, DERL1, ASAP1, THEM6, LNCOC1, ZFP41, EEF1D, TIGD5,
SLC33A2, AL353151.2, PLGRKT, KLHL9, CDKN2A, DNAI1, FAM219A, RUSC2, ZCCHC7, LOC105376034, SHB, ALDH1B1, ENSG00000289159, ZFAND5, ENSG00000288865, OSTF1, VPS13A, VPS13A-AS1, SEMA4D, FAM120AOS, ZNF510, ENSG00000259953, STOM, LOC102723324, SCAI,
PPP6C, SLC2A8, SPTAN1, LOC101929270, ENSG00000234705, TBC1D13, ENSG00000289000, SURF1, SURF2, SLC2A6, VAV2, AL669970.2, GPSM1, DKFZP434A062, SNHG7, TPRN, SLC25A6, AKAP17A, ENSG00000228459, OFD1, TRAPPC2, CXorf58, APOO, DDX3X, KRABD4,
ZNF674-AS1, ZNF674, ELK1, HDAC6, PIM2, ENSG00000280116, ENSG00000289245, GSPT2, MAGEH1, MIR4536-2, MIR4536-1, MSN, KIF4A, PDZD11, NONO, ABCB7, BRWD3, LOC124905202, CLDN2, TMEM164, WDR44, UPF3B, XIAP, INTS6L, INTS6L-AS1,
ARHGEF6, ATP11C, VMA21, AF274853.1, BCAP31, HCFC1, IKBKG, G6PD, RPS4Y1, AC006040.1, INTS11, CPTP, AL031848.2, ZBTB48, PIK3CD-AS2, MTHFR, DNAJC16, ENSG00000224459, HNRNPR, RCAN3, RUNX3, MIR4425, PAQR7, PAFAH2, SH3BGRL3,
RPS6KA1, ARID1A, ENSG00000290006, FGR, SNORA73A, SNHG12, AL360012.1, RNU11, AC092265.1, MTMR9LP, LCK, BSDC1, RNF19B, PABPC4, PPIE, ENSG00000272145, KDM4A, ENSG00000284989, LOC107984948, LINC01144, SHISAL2A, ZYG11B, DHCR24, ENSG00000233203, AC096536.2,
WLS, RABGGTB, SNORD45C, AC099063.1, ZNF326, ENSG00000228175, GFI1, SLC71A1, ENSG00000288826, DBT, ENSG00000230287, ENSG00000225938, EPS8L3, KCNA2, WDR77, ATP5PB, TTF2, CD101-AS1, RNVU1-15, ENSG00000290121, RNVU1-31, HJV, CERS2, AL590133.1, C1orf56,
TIPE2, ENSG00000238279, S100A2, SNAPIN, INTS3, ADAM15, THBS3-AS1, MIR92B, CLK2, RUSC1-AS1, MIR9-1HG, ARHGAP30, UCK2, POU2F1, ENSG00000272205, ENSG00000227776, RASAL2, RASAL2-AS1, XPR1, GLUL, PTGS2, ENSG00000273129, GLRX2, ASPM, ENSG00000228288,
AC098934.4, BTG2, BTG2-DT, LAX1, TRAF3IP3, RPS6KC1, IARS2, TP53BP2, ENSG00000288999, ENSG00000272562, ENSG00000223282, URB2, EGLN1, ENSG00000229228, ZNF695, AL513303.1, CELF2, SEPHS1, ENSG00000289585, MLLT10, AL358780.1, LRRC37A6P, KIF5B, AL392046.1, SNORD3J,
ENSG00000230555, ZNF487, ENSG00000254929, TMEM26, TMEM26-AS1, CABCOCO1, JMJD1C, JMJD1C-AS1, SAR1A, SGPL1, ENSG00000289738, LOC105378353, ENSG00000289592, MCU, SAMD8, ZCCHC24, CCSER2, AL844892.2, IFIT3, PANK1, HHEX, SLC35G1, FRAT2, ENSG00000225850, MARVELD1,
GOT1, GOT1-DT, CWF19L1, PCGF6, CFAP58, CFAP58-DT, SMNDC1, GPAM, CASP7, RAB11FIP2, CASC2, RGS10, TACC2, ENSG00000226900, IFITM1, AC136475.5, CRACR2B, CD81, NUP98, MRPL17, PSMA1, ENSG00000256206, ENSG00000255270, C11orf91, LMO2,
CAT, ENSG00000254427, PHF21A, ATG13, HARBI1, MTCH2, ENSG00000254780, CNOT12, AP000781.1, MED19, TMX2, TMX2-CTNND1, AP000640.1, FKBP2, LOC114841035, BAD, GPR137, CCDC88B, LOC102723878, ENSG00000290026, DRAP1, C11orf68, B4GAT1, B4GAT1-DT, MRPL11,
PELI3, RBM14, RBM14-RBM4, PC, TBC1D10C, CDK2AP2, FAM86C2P, TCIRG1, ENSG00000289908, ENSG00000260877, POLD3, KLHL35, LRRC32, KCTD14, PCF11, EED, FZD4, FZD4-DT, ENSG00000245552, CEP126, MSANTD4, ALKBH8, POGLUT3, ENSG00000290078, FXYD2,
OR6M2P, ENSG00000290781, NRGN, SLC37A2, STT3A, APLP2, ENSG00000272921, CHD4, MLF2, TPI1, SLC2A3, C3AR1, PHC1, BORCS5, LOH12CR2, FAM234B, STK38L, AC009511.2, DDX11, DDX11-AS1, SINHCAF, PUS7L, IRAK4, RPAP3, ENSG00000257433,
ENSG00000269514, FKBP11, SMAGP, BIN2, SP1, CISTR, ENSG00000257477, TESPA1, AC025162.2, DGKA, RAB5B, COQ10A, BAZ2A, LOC128125814, ATP23, DPY19L2, ENSG00000243024, LINC02420, RAP1B, PTPRB, ENSG00000258048, TMTC2, IGF1, TXNRD1, NOPCHAP1,
TMEM263, TMEM263-DT, GLTP, AC007834.1, IFT81, MAPKAPK5, MAPKAPK5-AS1, ENSG00000292259, MAP1LC3B2, FBXO21, TAOK3, AC069234.2, HIP1R, ENSG00000279650, TPTE2-AS1, PSPC1, MTMR6, NUP58, AL590787.1, ENSG00000122043, ENSG00000234535, ENSG00000288767, RNY4P14, AKAP11, ENSG00000230731,
AL138963.4, INTS6-AS1, PCDH9, LMO7, LMO7-AS1, FBXL3, MYCBP2-AS1, OBI1, SPRY2, IPO5, UBAC2, UBAC2-AS1, MIR8073, CARS2, ADPRHL1, DCUN1D2, SLC9D1, LINC00454, CCNB1IP1, AP1G2, LINC01551, LINC02282, ENSG00000151327, CLEC14A, LOC112268136,
DORIP1, ENSG00000258633, RN7SL1, DMAC2L, CDKL1, AL359397.1, NIN, PYGL, PELI2, TOMM20L, ENSG00000258658, MTHFD1, ENSG00000234911, PIGH, ENSG00000258623, MLH3, FLVCR2, VASH1, ENSG00000258569, GPR65, PTPN21, DDX24, IFI27L1, LINC02325, EVL,
MIR4710, CEP170B, GPR132, IGHV1-3, ENSG00000229092, LINC01852, SPRED1, RASGRP1, IVD, C15orf62, EXD1, CHP1, MGA, SPTBN5, EIF3J, SLC28A2-AS1, AC051619.11, DUT, DUT-AS1, DTWD1, FAM227B, TRPM7, LOC128092252, DMXL2, SCG3,
RAB27A, CCPG1, PIERCE2, AC018904.2, ENSG00000273721, ENSG00000289547, USP3-AS1, RNU5B-1, CALML4, AC027088.2, UACA, ENSG00000260173, NPTN, AC090826.2, SEMA7A, SCAMP2, NEIL1, ENSG00000275645, PSTPIP1, PEAK1, LINGO1, ENSG00000277782, ARPIN, ARPIN-AP3S2, FES,
ENSG00000288872, PIGQ, LMF1, PKMYT1, AC004233.3, LOC124903629, NLRC3, LOC105371062, UBALD1, HAPSTR1, ATF7IP2, AC010654.1, PARN, THUMPD1, LYRM1, DCUN1D3, PRKCB, IL21R, APOBR, TBX6, CORO1A, SEPTIN1, PHKG2, TGFB1I1, ENSG00000280132,
ABCC12, NKD1, RBL2, LPCAT2, CBFB, AC027682.4, ACD, PARD6A, ZFP90, FCSK, CMTR2, LOC102723786, TAT-AS1, ENSG00000291051, WWOX, USP10, APRT, CBFA2T3, PRPF8, AC130343.2, SRR, ENSG00000215067, RNASEK, KCTD11, NLGN2,
TMEM256, ENSG00000262481, ENSG00000214999, CTC1, TRPV2, AC093484.2, ALDH3A2, USP22, NATD1, FLOT2, AC024267.6, ENSG00000263709, CCL2, SLFN5, AC022916.1, ENSG00000289211, SLFN12, SLFN12L, ENSG00000279119, ENSG00000267658, CAVIN1, NBR1, ENSG00000267002, ENSG00000267340, TMEM106A,
ATXN7L3, KPNB1, KPNB1-DT, SP6, NFE2L1, NFE2L1-DT, SNX11, AC015795.1, DLX4, SPAG9, ENSG00000280233, VEZF1, AC015813.1, MIR142HG, INTS2, ENSG00000291117, ENSG00000237854, LOC124904048, ENSG00000291214, KCNJ2, KCNJ2-AS1, NUP85, AC087289.5, LOC105274304, TIMP2,
AC110285.5, ACTG1, MCRIP1, SIRT7, GPS1, RFNG, LINC01970, AC132872.1, FOXK2, RALBP1, ABHD3, DTNA, RPRD1A, ATP5F1A, CTIF, ENSG00000278983, AC090340.1, PMAIP1, AC105094.2, ENSG00000267530, LOC101928450, TMEM259, KLF16, PEAK3, AC092068.1,
MIR7850, S1PR4, ENSG00000289471, MFSD12, AC005786.2, HSD11B1L, MICOS13, DENND1C, STXBP2, AC008763.1, SNAPC2, ZNF558, MBD3L1, AC008734.2, MIR4322, S1PR2, ZNF823, ZNF441, ZNF20, ENSG00000213297, ZNF625, LYL1, ENSG00000267582, ENSG00000289333, ENSG00000279748,
MED26, ENSG00000141979, MAP1S, JAK3, UPF1, ZNF724, ZNF536, AC005597.1, GRAMD1A, ENSG00000269303, FXYD5, PROSER3, WDR62, THAP8, AC005625.1, AC011455.1, PAK4, ZFP36, SHKBP1, AXL, AC243960.3, ENSG00000289298, AC243960.1, ZNF575, TOMM40,
ENSG00000267282, SIX5, AC008635.1, AC008622.2, ZNF114, ENSG00000268186, RRAS, PRMT1, AKT1S1, TBC1D17, ENSG00000268889, ZNF649, ZNF616, ZNF766, ZNF816, ZNF816-ZNF321P, ZNF765, LENG9, NAT14, LINC01864, ZNF329, ZNF132, ENSG00000269473, AC144450.1, YWHAQ,
KLF11, HPCAL1, LOC101929691, LINC01460, BABAM2, RBKS, YPEL5, MEMO1, SULT6B1, CEBPZOS, SOS1, THUMPD2, Metazoa_SRP, AC009236.2, RHOQ, ATP6V1E2, SOCS5, ENSG00000222005, MSH2, RTN4, CCDC88A, C1D, GFPT1, ZNF638, ENSG00000290085,
MAT2A, ST3GAL5, ENSG00000232504, IMMT, AC009309.1, MRPL35, ZNF514, AC012307.1, AC021188.1, MGAT4A, RFX8, MRPS9, MRPS9-AS2, MERTK, TTL, ENSG00000234174, WDR33, LINC03124, AC097532.2, AC097532.3, EPC2, RBMS1, AC009495.3, PHOSPHO2, CFAP210,
ENSG00000213160, MAP3K20, PLEKHA3, ENSG00000234663, ENSG00000260742, INPP1, STK17B, MARS2, SPATS2L, ENSG00000226261, AC064836.2, RAPH1, ENSG00000223725, BARD1, SNHG31, LINC01280, TMBIM1, CATIP-AS1, ENSG00000288819, FEV, CFAP65, RETREG2, GMPPA, AC053503.5, CT75,
MRPL44, ENSG00000289018, PTMA, AGAP1, ANKMY1, DUSP28, AC093585.1, TBC1D20, SIRPB2, TASP1, RIN2, GZF1, NOL4L, PIGU, PROCR, DBNDD2, TNNC2, SNX21, SLC2A10, ENSG00000289848, CSE1L, CSE1L-DT, KCNB1, LINC01270, RIPOR3-AS1,
ZNF217, MIMS2, PSMA7, SS18L1, SLCO4A1, AL357033.1, OGFR, AL117379.1, AL121845.4, AP001442.1, LOC124905013, LINC01426, MX1, UMODL1-AS1, SUMO3, PITPNB, TTC28-AS1, ENSG00000277460, TCN2, DUSP18, SMTN, YWHAH-AS1, YWHAH, MYH9-DT, AL022313.2,
IFT27, CARD10, CDC42EP1, LGALS1, MAFF, APOBEC3C, ENSG00000284554, APOBEC3H, RRP7A, PARVB, PARVG, ENSG00000235159, ENSG00000289044, HDAC10, SYCE3, OGG1, HACL1, BTD, RBMS3-AS3, CMTM8, AC097639.1, LRRFIP2, ENSG00000290046, CTNNB1, CCDC13,
ZNF502, ENSG00000252410, CCDC12, RHOA, TCTA, ENSG00000290318, RBM6, ALAS1, TWF2, PPM1M, UQCC5, MIR1284, ROBO1, PROS1, CBLB, ENSG00000288848, LINC01215, AC117509.1, GRAMD1C, B4GALT4, HCLS1, SLC25A36, ZBTB38, RNF7, ENSG00000285558,
ATP1B3, DIPK2A, PLSCR2, ERICH6, ERICH6-AS1, B3GALNT1, PHC3, SKIL, ENSG00000240429, AP2M1, PSMD2, IGF2BP2, FGF12, AC069213.1, UBXN7, NRROS, ENSG00000288990, PIGX, CEP19, RPL35A, PCGF3-AS1, AC147067.1, SLBP, NELFA, CYTL1,
MAN2B2, RNA5SP152, RNA5SP155, ENSG00000288940, ARAP2-AS1, TLR1, TLR6, TMEM156, SNORA26, DANCR, LOC107986281, MIR4449, LNX1, CFAP299, HPSE, WDFY3, WDFY3-AS2, PPM1K, PPM1K-DT, PPP3CA, SEC24B, SEC24B-AS1, ENSG00000288913, ELOVL6, TIFA,
ARSJ, PRSS12, ENSG00000291201, SEC24D, PDE5A, JADE1, PCDH10, PCDH10-DT, GUSBP5, GASK1B-AS1, DDX60L, SH3RF1, HMGB2, SLC25A4, LRP2BP, ANKRD37, ICE1, RETREG1, MYO10, HMGCS1, EMB, ENSG00000288643, ENSG00000269961, IQGAP2, WDR41,
TBCA, ARSK, SKIC3, AC008840.1, ERAP1, CHD1, LOC100289230, ENSG00000272523, ENSG00000289260, FER, REEP5, COMMD10, ENSG00000271918, TNFAIP8, SNX24, FBN2, HINT1, JADE2, KDM3B, CTNNA1, CTNNA1-AS1, ECSCR, ENSG00000279686, DIAPH1-AS1, ENSG00000289478,
AC005740.4, MIR145, CD74, ATOX1, ITK, NUDCD2, ATP6V0E1, THOC3, LMAN2, N4BP3, ZNF354B, RNF130, WRNIP1, ENSG00000230438, SNRNP48, LOC124900221, HIVEP1, LINC02530, PHACTR1, RNF144B, ALDH5A1, BTN2A3P, H2BC11, POM121L2, AL021918.3,
H3C12, H2BC17, H2AC17, ENSG00000226314, PSORS1C1, MICA, LTB, CLIC1, HSPA1B, ENSG00000289829, ZBTB12, AGPAT1, MIR219A1, RING1, ENSG00000288751, PHF1, MIR3934, ILRUN, TEAD3, MOCS1, TUBBP9, SLC29A1, PTP4A1, AL135905.1, LOC128125822,
ADGRB3, ENSG00000229862, ENSG00000271793, PREP, FYN, TUBE1, FAM229B, LINC02880, HDAC2, NCOA7, ARHGAP18, RPS12, SNORD101, STX11, UTRN, AL138916.2, MYCT1, LOC115308161, EZR, ACAT2, SOD2-OT1, SOD2, AL590302.1, ELFN1-AS1, SNX8,
CCZ1, EIF2AK1, C1GALT1, GLCCI1, ICA1, ENSG00000229970, ENSG00000244239, ETV1, ANKMY2, HDAC9, MALSU1, TRA2A, PALS2, GSDME, SKAP2, HOXA1, HOTAIRM1, ENSG00000276528, HOXA4, FKBP14, ENSG00000290103, NT5C3A, ENSG00000228015, DPY19L1, TRGV3,
ENSG00000106540, STK17A, MYO1G, LINC03211, CCT6A, PSPH, ENSG00000283431, ZNF736, ZNF107, SBDSP1, ABHD11, HIP1, RHBDD2, MAGI2-AS3, SEMA3A, CDK6-AS1, GNG11, SLC25A13, MBLAC1, AC073842.2, LAMTOR4, ENSG00000288976, PCOLCE-AS1, POLR2J, KMT2E,
ENSG00000239569, SRPK2, PIK3CG, ENSG00000243193, DLD, LAMB1, BPGM, AGBL3, AC083880.1, ZNF783, ACTR3C, LRRC61, ENSG00000188707, ENSG00000239911, RBM33, RBM33-DT, AC009403.2, FGF20, ZDHHC2, ASAH1, ENSG00000245281, NUDT18, BMP1, BIN3, RHOBTB2-AS1,
TNFRSF10B, AC011726.3, PBK, LOC100130612, PLEKHA2, KAT6A, RNF170, HOOK3, ENSG00000274310, TOX-DT, TOX, ZBTB10, RBIS, WWP1-AS1, RIPK2, PARAIL, TMEM64, LOC124906712, OTUD6B, OTUD6B-AS1, INTS8, NDUFAF6, MTERF3, ENSG00000251003, TMEM74,
TRPS1, TNFRSF11B, ENSG00000254247, DEPTOR, ENSG00000245330, ZHX2, ENSG00000272384, NTAQ1, ZNF572, PVT1, DNAAF11, ENSG00000264668, NAPRT, ENSG00000279605, HGH1, PPP1R16A, C8orf82, KANK1, RIC1, INCR1, ERMP1, GLDC, AL162386.2, MIR31HG, TUBB8P1,
UBAP2, ENSG00000288949, RN7SKP114, LOC101926948, GLIPR2, ZBTB5, ENSG00000180071, ENSG00000204860, ZNF658, PSAT1, FRMD3, GAS1RR, AL353752.2, FGD3, AL161729.2, RNU6-1160P, SLC35D2, CDC14B, AL590705.1, ENSG00000254483, SUGT1P4-STRA6LP, TDRD7, AL512590.3, TRIM14, TXN,
ECPAS, GSN-AS1, ZBTB34, SH2D3C, GOLGA2, SWI5, CRAT, LINC01503, MIR6855, EXOSC2, GTF3C4, DDX31, AL445645.1, RALGDS, CAMSAP1, AL807752.3, EHMT1, ARRDC1-AS1, LOC105373133, BCLAF3, SMS, CYTH1P1, ATP6AP2, USP11, UXT,
UXT-AS1, FTSJ1, WAS, CCNB3, KDM5C, GNL3L, MAGED2, NBDY, SPIN3, OPHN1, ARMCX5, ARMCX5-GPRASP2, MORF4L2, ENSG00000231154, DOCK11, STEEP1, SEPTIN6, ENSG00000279601, RAB33A, FIRRE, RTL8C, ENSG00000063587, SKI, THAP3, ENSG00000270330,
TMEM201, PEX14, SRM, EXOSC10, ENSG00000230337, MAD2L2, AGTRAP, CLCN6, PLOD1, DHRS3, ENSG00000288927, TMEM51, TMEM51-AS1, ENSG00000285853, CAPZB, TMCO4, ZBTB40, SELENON, ZNF683, GPATCH3, WASF2, SPOCD1, ENSG00000290045, AL109945.1, C1orf216
